Organism: Homo sapiens
Source: Enrichr library Rare Diseases AutoRIF Gene Lists
Set type: genes associated with a disease
Resource: https://amp.pharm.mssm.edu/geneshot/

Genes (76):
- ABCD1 (ATP binding cassette subfamily D member 1)
- ABCD3 (ATP binding cassette subfamily D member 3)
- AIDA (axin interactor, dorsalization associated)
- AIP (AHR interacting HSP90 co-chaperone)
- APC (APC regulator of Wnt signaling pathway)
- APOB (apolipoprotein B)
- AREG (amphiregulin)
- BAD (BCL2 associated agonist of cell death)
- BARX1 (BARX homeobox 1)
- BCR (BCR activator of RhoGEF and GTPase)
- BID (BH3 interacting domain death agonist)
- BMPR1A (bone morphogenetic protein receptor type 1A)
- BTC (betacellulin)
- C3 (complement C3)
- C6 (complement C6)
- CAPG (capping actin protein, gelsolin like)
- CCL22 (C-C motif chemokine ligand 22)
- CCR7 (C-C motif chemokine receptor 7)
- CD4 (CD4 molecule)
- CDX2 (caudal type homeobox 2)
- CEACAM5 (CEA cell adhesion molecule 5)
- CHIA (chitinase acidic)
- EGF (epidermal growth factor)
- EGFR (epidermal growth factor receptor)
- ENDOU (endonuclease, poly(U) specific)
- EPCAM (epithelial cell adhesion molecule)
- FAP (fibroblast activation protein alpha)
- GAN (gigaxonin)
- GK (glycerol kinase)
- GRINA (glutamate ionotropic receptor NMDA type subunit associated protein 1)
- GRP (gastrin releasing peptide)
- HBEGF (heparin binding EGF like growth factor)
- HDC (histidine decarboxylase)
- HES1 (hes family bHLH transcription factor 1)
- HGF (hepatocyte growth factor)
- HIRA (histone cell cycle regulator)
- HP (haptoglobin)
- ITCH (itchy E3 ubiquitin protein ligase)
- KIT (KIT proto-oncogene, receptor tyrosine kinase)
- LPO (lactoperoxidase)
- MAL (mal, T cell differentiation protein (MAL blood group))
- MALL (mal, T cell differentiation protein like)
- MEN1 (menin 1)
- MIB1 (MIB E3 ubiquitin protein ligase 1)
- MIB2 (MIB E3 ubiquitin protein ligase 2)
- MKI67 (marker of proliferation Ki-67)
- MOK (MOK protein kinase)
- MPL (MPL proto-oncogene, thrombopoietin receptor)
- MPO (myeloperoxidase)
- MUC1 (mucin 1, cell surface associated)
- MUC2 (mucin 2, oligomeric mucus/gel-forming)
- MUC3A (mucin 3A, cell surface associated)
- MUC4 (mucin 4, cell surface associated)
- MUC5AC (mucin 5AC, oligomeric mucus/gel-forming)
- MUC6 (mucin 6, oligomeric mucus/gel-forming (gene/pseudogene))
- NES (nestin)
- NOTCH3 (notch receptor 3)
- PCNA (proliferating cell nuclear antigen)
- PDGFRA (platelet derived growth factor receptor alpha)
- PDX1 (pancreatic and duodenal homeobox 1)
- PLG (plasminogen)
- PLTP (phospholipid transfer protein)
- PTGS2 (prostaglandin-endoperoxide synthase 2)
- RAN (RAN, member RAS oncogene family)
- SMAD4 (SMAD family member 4)
- SRI (sorcin)
- SRM (spermidine synthase)
- TAT (tyrosine aminotransferase)
- TFF2 (trefoil factor 2)
- TG (thyroglobulin)
- TGFA (transforming growth factor alpha)
- TGFB1 (transforming growth factor beta 1)
- TNF (tumor necrosis factor)
- TPO (thyroid peroxidase)
- TREM2 (triggering receptor expressed on myeloid cells 2)
- TTPA (alpha tocopherol transfer protein)

Gene set: Menetrier disease
